Organism: Rattus norvegicus
Source: Rat Genome Database disease ontology annotations
Evidence codes: ISO sequence orthology

Genes annotated directly (1):
- Tmem260 (transmembrane protein 260): ISO from OMIM; ISO from ClinVar PMID:25741868

Disease: Structural Heart Defects and Renal Anomalies Syndrome
Identifier: DOID:9005528
Synonyms: SHDRA; TMEM260-related condition
Parent terms: is a congenital heart disease; is a syndrome; is a Urogenital Abnormalities
